# tRNA processing

Organism: Homo sapiens
Source: Human Protein Atlas

Genes (100):
- PUS3 (pseudouridine synthase 3)
- OSGEPL1 (O-sialoglycoprotein endopeptidase like 1)
- RPP40 (ribonuclease P/MRP subunit p40)
- TRMU (tRNA mitochondrial 2-thiouridylase)
- TRMT10C (tRNA methyltransferase 10C, mitochondrial RNase P subunit)
- RPUSD4 (RNA pseudouridine synthase D4)
- ELP3 (elongator acetyltransferase complex subunit 3)
- ADAT1 (adenosine deaminase tRNA specific 1)
- TSEN2 (tRNA splicing endonuclease subunit 2)
- NAT10 (N-acetyltransferase 10)
- TRDMT1 (tRNA aspartic acid methyltransferase 1)
- RPP21 (ribonuclease P subunit p21)
- HSD17B10 (hydroxysteroid 17-beta dehydrogenase 10)
- TRMT2A (tRNA methyltransferase 2A)
- ELP5 (elongator acetyltransferase complex subunit 5)
- PRORP (protein only RNase P catalytic subunit)
- MTO1 (mitochondrial tRNA translation optimization 1)
- LSM6 (LSM6 homolog, U6 small nuclear RNA and mRNA degradation associated)
- PTCD1 (pentatricopeptide repeat domain 1)
- PUS7 (pseudouridine synthase 7)
- ELAC2 (elaC ribonuclease Z 2)
- TYW1 (tRNA-yW synthesizing protein 1 homolog)
- TSEN15 (tRNA splicing endonuclease subunit 15)
- THUMPD3 (THUMP domain 3 tRNA guanosine methyltransferase)
- TRMT61B (tRNA methyltransferase 61B)
- ELP4 (elongator acetyltransferase complex subunit 4)
- NSUN2 (NOP2/Sun RNA methyltransferase 2)
- METTL1 (methyltransferase 1, tRNA methylguanosine)
- TRIT1 (tRNA isopentenyltransferase 1)
- POP4 (POP4 ribonuclease P/MRP subunit)
- MOCS3 (molybdenum cofactor synthesis 3)
- OSGEP (O-sialoglycoprotein endopeptidase)
- TPRKB (TP53RK binding protein)
- TRMT6 (tRNA methyltransferase 6 non-catalytic subunit)
- WDR4 (WDR4 tRNA N7-guanosine methyltransferase non-catalytic subunit)
- WDR6 (WD repeat domain 6)
- TRMT13 (tRNA methyltransferase 13)
- ELAC1 (elaC ribonuclease Z 1)
- TRMT9B (tRNA methyltransferase 9B (putative))
- TSEN34 (tRNA splicing endonuclease subunit 34)
- TRNT1 (tRNA nucleotidyl transferase 1)
- METTL6 (methyltransferase 6, tRNA N3-cytidine)
- DUS3L (dihydrouridine synthase 3 like)
- DUS2 (dihydrouridine synthase 2)
- TRMT5 (tRNA methyltransferase 5)
- ADAT2 (adenosine deaminase tRNA specific 2)
- DDX1 (DEAD-box helicase 1)
- RPP14 (ribonuclease P/MRP subunit p14)
- RPP38 (ribonuclease P/MRP subunit p38)
- METTL2A (methyltransferase 2A, tRNA N3-cytidine)
- TRUB2 (TruB pseudouridine synthase family member 2)
- ELP1 (elongator acetyltransferase complex subunit 1)
- TRMT1 (tRNA methyltransferase 1)
- THADA (THADA armadillo repeat containing)
- CTU2 (cytosolic thiouridylase subunit 2)
- METTL2B (methyltransferase 2B, tRNA N3-cytidine)
- DUS1L (dihydrouridine synthase 1 like)
- LCMT2 (leucine carboxyl methyltransferase 2)
- TARBP1 (tRNA guanosine 2 -O-methyltransferase TARBP1)
- POP1 (POP1 ribonuclease P/MRP subunit)
- TRMT11 (tRNA methyltransferase 11)
- TRUB1 (TruB pseudouridine synthase family member 1)
- URM1 (ubiquitin related modifier 1)
- ELP6 (elongator acetyltransferase complex subunit 6)
- DTWD1 (DTW motif tRNA-uridine aminocarboxypropyltransferase 1)
- RPP30 (ribonuclease P/MRP subunit p30)
- POP7 (POP7 ribonuclease P/MRP subunit)
- GTPBP3 (GTP binding protein 3, mitochondrial)
- PUSL1 (pseudouridine synthase like 1)
- TRMT61A (tRNA methyltransferase 61A)
- TRMT44 (tRNA methyltransferase 44 homolog)
- RPP25 (ribonuclease P/MRP subunit p25)
- TYW5 (tRNA-yW synthesizing protein 5)
- DTWD2 (DTW motif tRNA-uridine aminocarboxypropyltransferase 2)
- TRMO (tRNA methyltransferase O)
- PUS1 (pseudouridine synthase 1)
- THG1L (tRNA-histidine guanylyltransferase 1 like)
- CTU1 (cytosolic thiouridylase subunit 1)
- TSEN54 (tRNA splicing endonuclease subunit 54)
- RTCB (RNA 2',3'-cyclic phosphate and 5'-OH ligase)
- TP53RK (TP53 regulating kinase)
- LAGE3 (L antigen family member 3)
- GRSF1 (G-rich RNA sequence binding factor 1)
- POP5 (POP5 ribonuclease P/MRP subunit)
- CDKAL1 (CDKAL1 threonylcarbamoyladenosine tRNA methylthiotransferase)
- QTRT1 (queuine tRNA-ribosyltransferase catalytic subunit 1)
- TSLIG1 (tRNA splicing ligase complex subunit 1)
- PUS10 (pseudouridine synthase 10)
- FTSJ1 (FtsJ RNA 2'-O-methyltransferase 1)
- TRMT1L (tRNA methyltransferase 1L)
- CLP1 (cleavage factor polyribonucleotide kinase subunit 1)
- TYW3 (tRNA-yW synthesizing protein 3 homolog)
- TRMT2B (tRNA methyltransferase 2B)
- ELP2 (elongator acetyltransferase complex subunit 2)
- TYW2 (tRNA wybutosine-synthesizing protein 2)
- CDK5RAP1 (CDK5RAP1 mitochondrial tRNA methylthiotransferase)
- DUS4L (dihydrouridine synthase 4 like)
- TRPT1 (tRNA phosphotransferase 1)
- TYW1B (tRNA-yW synthesizing protein 1 homolog B)
- QTRT2 (queuine tRNA-ribosyltransferase accessory subunit 2)
